GO term: regulation of mitotic cell cycle spindle assembly checkpoint
Species: Danio rerio
Database: Gene Ontology annotations
Description: Any process that modulates the rate, frequency, or extent of the mitotic cell cycle spindle assembly checkpoint, a cell cycle checkpoint that delays the metaphase/anaphase transition of a mitotic nuclear division until the spindle is correctly assembled and chromosomes are attached to the spindle.
Identifier: GO:0090266
Parent terms: is a regulation of mitotic nuclear division; is a regulation of mitotic sister chromatid separation; is a regulation of mitotic metaphase/anaphase transition; is a regulation of mitotic sister chromatid segregation; is a regulation of mitotic spindle checkpoint
Regulates: regulates mitotic spindle assembly checkpoint signaling
Child terms with annotated genes: positive regulation of mitotic cell cycle spindle assembly checkpoint (1)
Aspect: biological process
Evidence codes: IBA biological aspect of ancestor; IEA electronic annotation; ISS sequence or structural similarity

Genes annotated directly (1):
- anapc15 (anaphase promoting complex subunit 15): involved in, IEA; ISS; IBA

Further genes annotated to more specific terms (1):
- ndc80 (NDC80 kinetochore complex component)
